Gene set: dyslexia
Species: Homo sapiens
Database: Harmonizome dataset GeneRIF Biological Term Annotations
Set type: biological term
Association: gene-biological term associations from literature-supported statements describing functions of genes
Measurement: association by literature curation

Genes (22):
ACOT13, CDK5, DCDC2, DNAAF4, DYX3, FMR1, FOXP2, GCFC2, GRIN2B, KIAA0319, MRPL19, MYO18B, MYO5B, NEDD4L, OTX1, PCDH11X, PCSK6, PDE7B, ROBO1, SEMA4F, TCF12, ZNF280D
